KDM5C (Homo sapiens): relations recorded in MSigDB transcription factor motif sets

KDM5C has its expression controlled by ATP12A; ESRRA; ETS2; GABPB1; HNF4A; JUN; NRF1; RUNX2; STAT6.